Organism: Drosophila melanogaster
Source: FlyBase phenotype annotations (phenotypic class, or the anatomical structure affected)

Genes whose perturbation gives this phenotype (3):
- CtBP (C-terminal Binding Protein): CtBP<87De-10> (somatic clone, third instar larval stage) PMID:20730908
- Rbf (Retinoblastoma-family protein): Rbf<120a> (somatic clone) PMID:20808898
- upd1 (unpaired 1): upd1<GMR.PB> (larval stage) PMID:14668372

Phenotype: eye disc anterior to the morphogenetic furrow
Portion of imaginal disc epithelium which is anterior to the morphogenetic furrow of the eye disc.
Identifier: FBbt:00007142
Parent terms: is a portion of tissue; part of eye disc
